GO term: monosaccharide metabolic process
Species: Macaca mulatta
Database: Gene Ontology annotations
Description: The chemical reactions and pathways involving monosaccharides, the simplest carbohydrates. They are polyhydric alcohols containing either an aldehyde or a keto group and between three to ten or more carbon atoms. They form the constitutional repeating units of oligo- and polysaccharides.
Identifier: GO:0005996
Synonyms: monosaccharide metabolism
Parent terms: is a carbohydrate metabolic process; is a small molecule metabolic process
Child terms with annotated genes: hexose metabolic process (84); pentose metabolic process (11); L-ascorbic acid metabolic process (4); monosaccharide biosynthetic process (38); monosaccharide catabolic process (25)
Aspect: biological process
Evidence codes: IEA electronic annotation

Genes annotated directly (1):
- FUOM (fucose mutarotase): involved in, IEA

Further genes annotated to more specific terms (96):
A0A5F8A479, A0A5F8ATV9, ADIPOQ, ADPGK, AKR1B1, ALDOA, ALDOB, ALDOC, APOD, BRAT1, CHST1, CHST15, CRTC2, CRY1, DCXR, DHDH, EMILIN1, ENO1, ENO2, ENO3, F6UJ19, FBN1, FBN2, FBP1, FBP2,
FGGY, FUCA1, FUCA2, G6PC1, G6PC2, G6PC3, G6PD, GALE, GALK1, GALK2, GALM, GALT, GAPDH, GAPDHS, GCK, GDPGP1, GLB1, GLB1L, GLB1L2, GLB1L3, GOT1, GPI, GSTO1, GSTO2, H6PD,
HK1, HK2, HK3, HKDC1, HSD17B14, IL11RA, KCNQ1, KHK, LOC694593, LOC704249, LRP5, MAN2A1, MAN2A2, MAN2B1, MAN2B2, MAN2C1, MDH2, MPI, NUDT5, OAS1, OTOG, OTOGL, PC, PCK1, PCK2,
PFKM, PGAM2, pgi, PGK1, PGK2, PMM1, PMM2, PPARGC1A, RBKS, RBP4, RGN, RPIA, SLC25A11, SLC25A13, SLC37A4, SORD, TFAP2B, TKFC, TPI1, UXS1, XYLB
